# PMC9795334-mmc3.xlsx-Sheet1-HSC 6Hr UP

Organism: Homo sapiens
Source: Enrichr library Rummagene signatures
Set type: gene sets mined from supplementary tables of open-access papers
Resource: https://rummagene.com/

Labelled up (205):
PLSCR1, TNFAIP8, LRP8, KPNA2, CXCL2, FST, SRSF1, ANKRD49, PLAA, C3AR1, NEK6, PSIP1, AKAP6, SLC7A5, BCL2L11, DEPDC1, TTPAL, COL18A1, KIF20A, FLT1, MMP19, FADS3, EHD1, LCN2, CDCA7,
BHLHE40, ADAM8, ADAM12, FKBP1A, PI4K2B, MINPP1, NPTX1, CD68, NFIL3, CENPE, HMGCR, EGR3, SSR1, HMMR, CRISP1, HMGA2, PHF14, PMEPA1, NOC3L, CD300LB, FOSL1, GALNT3, SLFN12L, CLTC, ACTN1,
FOSL2, VLDLR, GDPD3, IL2RA, EPS8, ERLIN1, MTHFD2, ERRFI1, LMNA, CD53, ELAVL1, FYTTD1, CTSG, KNL1, KCNK6, EMILIN2, RUNX3, HARS1, KIF5B, NEB, ADCYAP1R1, TNFRSF12A, THBS1, DTL, CSF1R,
SLC35B1, SERP1, HIF1A, LRR1, LPP, GREB1, PHF20L1, ACTR1B, TUBB6, ORC1, XBP1, SKP2, SDC4, CAMP, SPP1, TGFBI, S100A4, CISH, ANGPTL2, TNFRSF11B, COL13A1, PARVB, CCNE2, IRF2BP2, TENT5A,
FERMT2, HS3ST1, RCC2, SLC7A6, CHAD, CENPI, MRPL15, CLU, CENPK, GAN, ASNS, CRISP3, CDS2, IRF4, ID2, PTGS2, EXOC5, ENDOD1, SPRR1A, ANO1, CD36, BCAT1, CTPS1, MSN, FKBP1C,
LTF, SLC35G1, F2R, EDEM1, NOCT, MPO, S100A8, EMP1, TM4SF1, EPCAM, CREM, SMC2, CTTNBP2NL, LEPR, GAL, BRCA1, PTPRG, LRP12, IDE, ABLIM1, FDPS, INTS6, LGALS3, SCIN, CLNK,
EMP2, MYO10, F2RL2, PAK3, IL13RA1, NLRP10, TMED2, NUP54, SCARA3, APPBP2, SLC39A10, RAD18, PIWIL2, CLEC4D, CAP1, EDA2R, PCOLCE2, ENAH, ARHGAP18, SGMS2, TIMP1, SLFN12, EIF4A1, PIK3AP1, S100A6,
DHCR24, SH3BGRL2, NPNT, HBEGF, HSPA1A, PLS3, PLEK2, CSF2RB, LOXL2, CXCL3, EIF2S2, PUS3, SLC16A1, CSDE1, EML4, CXCL1, EGR2, BHLHA15, CHEK1, MET, ETF1, CDKN1A, CD109, GSN, CYP51A1,
CAB39, CAMK4, CLEC10A, CAMSAP2, ESCO2

Study: PMC9795334
